Gene list: GOBP_MITOCHONDRION_DISTRIBUTION
Species: Mus musculus
Database: MSigDB 2026.2.Mm, GO biological process
Description: mitochondrion distribution
Exact source: GO:0048311

Members (25):
- Ogt (O-linked N-acetylglucosamine (GlcNAc) transferase (UDP-N-acetylglucosamine:polypeptide-N-acetylglucosaminyl transferase))
- Kat2a (K(lysine) acetyltransferase 2A)
- Armc1 (armadillo repeat containing 1)
- Dynll1 (dynein light chain LC8-type 1)
- Mfn1 (mitofusin 1)
- Lrrk2 (leucine-rich repeat kinase 2)
- Pkd1 (polycystin 1, transient receptor potential channel interacting)
- Mtm1 (X-linked myotubular myopathy gene 1)
- Mapt (microtubule-associated protein tau)
- Msto1 (misato 1, mitochondrial distribution and morphology regulator)
- Trak1 (trafficking protein, kinesin binding 1)
- Hap1 (huntingtin-associated protein 1)
- Dnm1l (dynamin 1-like)
- Cluh (clustered mitochondria homolog)
- Synj2bp (synaptojanin 2 binding protein)
- Tspan9 (tetraspanin 9)
- Kif5b (kinesin family member 5B)
- Slc4a5 (solute carrier family 4, sodium bicarbonate cotransporter, member 5)
- Mfn2 (mitofusin 2)
- Opa1 (OPA1, mitochondrial dynamin like GTPase)
- Bhlha15 (basic helix-loop-helix family, member a15)
- Tspan4 (tetraspanin 4)
- Atcay (ATCAY kinesin light chain interacting caytaxin)
- Epcip (exosomal polycystin 1 interacting protein)
- Myo19 (myosin XIX)
